GO0043982 histone h4 k8 acetylation
Rattus norvegicus, miEAA, miRWalk GO mature

microRNAs (1):
- rno-miR-290
